Zbtb5
Mus musculus, miEAA, miRTarBase mature

microRNAs (6):
mmu-miR-124-3p, mmu-miR-15a-5p, mmu-miR-29a-3p, mmu-miR-29b-3p, mmu-miR-29c-3p, mmu-miR-3102-3p
